Kibra-Ex-Mer complex
Drosophila melanogaster, Gene Ontology annotations

An apical protein complex that contains the proteins Kibra, Expanded and Merlin (Mer), or orthologs thereof. In humans, the complex contains KIBRA, FDM6 and NF2.

Identifier: GO:0036375
Synonyms: Kbr, Ex and Mer complex; KEM complex
Parent terms: is a protein-containing complex; part of apical part of cell
Aspect: cellular component
Evidence codes: IDA direct assay; IPI physical interaction

Genes annotated directly (3):
- Mer (Merlin): part of, IDA PMID:20159598; IPI with ex, kibra (part of positive regulation of hippo signaling) PMID:20159599; IPI PMID:2858562
- kibra (kibra): part of, IDA PMID:20159598; IPI with ex, Mer (part of positive regulation of hippo signaling) PMID:20159599; IPI PMID:2858562
- ex (expanded): part of, IDA PMID:20159598; IPI with Mer, kibra (part of positive regulation of hippo signaling) PMID:20159599; IPI PMID:2858562
